TBP GM12878 HG19
Homo sapiens, ChEA3, ENCODE ChIP-seq library

Content: genes bound by the factor in one ENCODE ChIP-seq experiment

Putative targets (1848):
ZNF585A, TRPM7, IMPA1, CDC37, PPP2R1B, RNF122, LGALS1, FAM24B, LUZP6, NFAT5, BCL6, CLPB, CASC3, GINS4, ZNF737, MRPS24, VPS39, CCDC86, CLEC16A, SPCS2, MIR4674, GNPTG, RNASE6, LAX1, SFI1,
DCAF12, PHC3, ZNF286A, GTSE1, YRDC, TLN1, MBD6, VCP, URM1, DHCR24, CYB561D2, TRIM56, RBM45, IFT43, NOP2, LDHB, ZNF441, CX3CL1, TBC1D23, IK, NIPA1, NHERF1, DCAF16, PAK1IP1, LILRB4,
RPS7, KDELR2, RBM14, EIF3G, ZNF107, MTMR14, DPP3, RPL23A, VTRNA2-1, PTPN2, MOSPD3, ZBTB10, EMC4, KLHL17, RHOV, CYTH2, ASL, SERPINB2, AGBL2, KLC2, ACP2, P4HTM, TRAF6, ITGAL, GUSBP4,
SH2D2A, CKLF-CMTM1, PDLIM1, CRLF2, PPIE, SAMD9, SBNO2, SDHA, TUBA1A, SPATC1, GCN1, PEDS1-UBE2V1, ALG1, SNAR-G2, CPSF1, CSRP2, RPL34, PAN2, ATP5PO, PPP2CA, ZFAT, NR1H2, PMS2P5, SLC25A1, SLC46A3,
RPS15A, NAXD, PGRMC1, SEC23IP, MIR3928, ANO9, SLC11A2, SLC12A7, PGAP3, ELF3, LRIG3, ACTL6A, RNF4, POLR3C, NABP1, ZNF174, MPV17, UBE2B, MIPEP, TMEM97, AGPS, NANS, FBXL9P, FCF1, ORC3,
GLB1, QPRT, SLC25A16, GBA1, ADPRS, TRAPPC2L, ZDHHC9, GADD45A, ZNF786, SPATA20, RIDA, BAK1, KRABD5, MYL6, SBDS, MAP4K5, UFM1, DANCR, ALG5, PDCL, PRKRA, NAPA, DHX33, DBP, MIEF1,
GSTM1, IL18BP, LINC00921, CEP83, INPP5F, PPIL4, USP21, NOL11, BAG5, ZNF707, MAPKBP1, KTI12, RBM4, EXOSC6, ZBTB43, SIRT6, TTC1, P2RY11, PRR14L, ALG12, MIR4437, RPL13, ZKSCAN3, RBM8A, CENPQ,
ZMAT1, RAD54L, CCDC77, UBE4B, DNAJA3, SLC8A3, FYTTD1, SNURF, GADD45GIP1, SLIRP, BBS2, RPS28, TPD52, SYNJ1, CPEB3, VGF, ALMS1, ZNF843, IFT38, EIF2B4, IP6K2, NOL9, UBL3, THAP7, HINT3,
CCNB1, DPH5, PELI1, NUAK2, ATP6V0E1, REV1, CDCA5, TOMM7, NCEH1, ZFAND1, RDM1, RWDD2B, SNAP29, MYORG, TMEM135, ANKRD49, PEDS1, PNKP, KIF21B, IL1B, CES3, DNAJC13, GPN2, TP53RK, EEF1G,
TOR1B, GPX4, PIGY, RPS24, PNMA1, NOL8, HELQ, COPS9, FOXRED2, PCIF1, VMP1, JMJD1C, NSMCE1, PIGH, LRRC8B, H3C13, COMMD1, ZNF610, MYO3B, GRAP2, STN1, GLE1, STAMBP, TDP2, TKFC,
KPNA5, SMG8, CDK1, SLC1A5, TACO1, KCTD20, ACADSB, FARP2, CABYR, ALDOA, CGRRF1, H4C9, GFM2, RSRC2, ZNF491, ASB8, CLEC17A, NUP85, H3C1, NUP62CL, ABRAXAS2, PGBD4, RPRD1B, ELF1, XRN2,
ZNF576, RPS19, SNHG7, TENT5C, SESN1, MRPL33, VPS33A, H3C7, TP53TG1, GTF2B, PGK1, APOLD1, CCNI2, NCOR1, HAGH, NOA1, ZC3HAV1, TNFSF9, CCDC57, PCBD1, EIF3D, CAPZA2, ALAS1, ZSCAN16, PHYH,
UBA1, SF3B5, KDM4D, H1-4, RPS21, EPRS1, F11R, MRPS10, HIGD2B, RPL35A, THOC2, ING3, EARS2, GLYCTK, TRMT2A, TUFT1, TXNDC16, S100A6, PAPOLA, TRIM21, ANLN, MORC2-AS1, KLHL20, RRN3, TOX4,
CD46, MAP1LC3B, URGCP, RPL9, RIOK2, SUPT4H1, RRBP1, PIGG, H3C10, KCNN3, FBXO34, HERPUD2, SLFN11, TTC32, HELZ, LTO1, INTS1, CRLS1, YTHDC1, SNIP1, NPM3, ATP5MG, RILPL2, PADI2, ATP6V1G1,
RASGRP1, MYSM1, ABHD8, MESD, GCA, ECHDC2, ZNF17, DSCC1, CUL4A, SASH3, DNAJC27-AS1, UBR1, PARP8, CTNNB1, TCP11L2, LAMTOR2, FAM86C1P, TSN, DRC9, PSMC1, ISCU, PEX14, UFSP2, MED20, FCSK,
HM13, PTTG1IP, NADK2, MAP2K3, RNF216, CPSF2, CAMLG, POM121C, NCOA2, EIF3E, WDR20, GFER, EXD2, TMEM33, JUNB, ZNF224, DYNC2LI1, VPS13B, KIF20B, SF3B1, NSL1, MECR, DHX35, GDAP2, IDH3G,
NLE1, ZNF700, PEBP1, CTNND1, RNF121, CR2, MRPL10, BBS10, CD55, NEURL2, POC1B-GALNT4, ACLY, VAMP4, NIPAL3, HNRNPF, EPHB1, ARL6IP1, ZNF324B, ZNF589, TIMM13, HCK, NSDHL, ERI1, XRRA1, CCT6A,
HTT, FAM13B, GANAB, AP3M1, PILRB, SETX, CEP78, GSTM4, MRPL21, RFC4, GRIPAP1, ZFHX2, CCDC126, BBS4, ZNF211, MBD2, SLC25A5-AS1, PRP4K, IGHMBP2, NFXL1, GOT2, KLF6, LMBR1L, APC, PITHD1,
RRP1B, METTL2B, RNU11, DNA2, DNAJA1, DNAJC27, FDX2, FASN, SLC31A1, VTRNA1-1, PIP5K1A, ARHGEF2, AURKAIP1, POLR1B, MED18, HNRNPH1, POLR1C, SUMO3, DEPDC1B, TOR1A, TMEM223, DDIT3, CDC23, VPS53, TATDN3,
NT5DC3, COA5, ICMT, NLRX1, PML, TUFM, MARCKSL1, MIR3917, VPS29, STX18-AS1, DAPK1, ACSL3, TMED9, ZFP69B, LIG4, ADRB2, RPL37, IPO7, METTL6, ZMYM2, TMEM50A, GOSR1, ZNF563, HCFC1R1, NEK2,
GNB1, TBX21, WDR59, ZNF490, TADA1, FAS, IBTK, FUT4, CCDC22, NXF1, ZNF587, UHRF1, FAM120B, ANAPC16, APRT, RCC2, SLC39A14, ATF2, ZNF138, PIM3, SLC9C1, ZNF442, FEM1C, ZNF367, PLIN3,
CCR8, QARS, STOML1, CCDC159, SPICE1, MRPS21, WDR53, AMD1, CDK12, BANF1, ZNF254, ATP6V1H, ZNF180, CCNT2, LINC00265, SPN, XRCC6, TMEM35B, UTP3, RPRD2, MIR3655, ZNF846, ZNF44, FBXW11, GTPBP4,
GUCY1B1, ATP5MF, SPRYD7, SACK1D, FRG1BP, MEF2B, EXOSC8, TFIP11, CRYM, MAGEF1, COL6A4P1, GPR132, SNRPB2, DDX18, SUMF1, COPS2, TINF2, HIBCH, PSTPIP1, CYBRD1, SOD2, MCL1, NDUFS3, MRPS12, PDZD11,
ZNF286B, UBE2Z, CHRNA5, ARAF, COX16, H3P6, ZFAND6, ZFYVE27, THAP9, UQCRB, GATAD1, MED23, DLL4, ASNSD1, TNFRSF17, STYXL1, CCAR2, SNW1, MIR4453, IL4I1, LNPK, TRIP6, MRPL43, TMEM41A, PGAM1,
ZNF572, MRI1, TAF1C, FRMD8, DCP2, HMG20A, NME1-NME2, SIN3B, GRINA, EDEM2, TEX19, MPI, ARMCX2, IFT70A, ZNF461, POLR2J4, SLC35A2, CENPK, P3H1, PIGF, DCTN1, ZNF850, MARCHF8, KRABD4, CD101,
JKAMP, BAZ2B, RNMT, SEC31A, TRA2A, TCTA, SLC5A3, PDLIM5, DCK, SUB1, NOL12, FPGT-TNNI3K, KLHDC1, MAGT1, SRSF11, PLEKHM1P1, CARS1, PLAAT4, SLC38A2, ORAI3, LANCL1, JADE2, ZNF783, ASB1, FIZ1,
NAT9, CEP55, TST, KLHDC4, CILK1, RLIM, ABHD14A, DMAC2L, ADAT1, TUBGCP4, ALG9, SPHK2, ANP32B, ZNF528, EP300, RNF216P1, KIF4A, PBXIP1, CIAO3, LACTB, NOM1, TGFB1, FYRD1, TPRKB, CEACAM1,
SPCS3, CRYBB2P1, NFKBID, TTC31, SERPINE1, RCC1, SYS1-DBNDD2, CHAC1, IFFO1, GADD45B, ARSK, COX6B1, MMUT, SNHG11, DYNLRB1, HSPA14, EID2B, OSBPL7, CCDC127, GUSBP1, DNAAF2, GATC, HSPB1, MT2A, RPL4,
FBXO9, RRP12, CD81, DPH1, RFC1, MED1, GLCCI1, CAMK4, GEMIN5, ATP5MK, YOD1, ST3GAL1, MAML2, SCNM1, TPST1, RPL26L1, DNAJC19, KIF15, ZNF611, SCN2A, TMEM175, ZBTB3, H2AX, POLR2F, DGAT1,
PQBP1, SLC12A9, CRELD1, ERLEC1, CALCOCO1, SPAG16, ATP2A2, PSMD8, EMC1, ADGRD1, ZNF594, TMEM79, ZNF430, OIP5-AS1, RPS6, TBC1D31, MRPS17, SUN2, POLR2H, COG6, RNF41, LOH12CR2, IL23A, AMDHD2, BDNF-AS,
NDUFA12, ATXN2, ZNF77, TENT2, SIL1, MIR3615, PEX7, RIN3, ATG4D, ZNF343, YJU2B, ABCC5, PPP1R2, EZH2, LGALS9, ZNF669, ICAM1, RAB10, ECE1, NMI, GTF2A2, TSPAN31, SDHAP3, INO80D, PFN4,
HIF1A, SLC25A45, CEBPZ, ALDH1B1, ZNF429, SAR1B, LHFPL6, SAFB2, RAB39B, ZC3H7B, CCDC93, GCC2, SMU1, ZNF431, H1-3, BNIP3L, CCDC28A, SLC38A7, H3C12, TRAPPC4, ZNF585B, RASL11B, ANGEL1, ITPR2, DLD,
CHST11, SYS1, SDC4, QTRT1, MRPL22, SLC20A1, GTF2F1, H4C13, STAU1, HOTAIRM1, GOT1, ANXA6, CSDE1, SLC38A6, HCFC2, WAS, SETDB2, FOS, CCDC121, WDR35, RGS2, ARFGAP1, ATF6B, STAT1, ZNF227,
POLR3D, KCTD5, KLF12, TSC1, EIF3M, SLC25A39, CCM2, MAPK14, BASP1, TMEM107, HTATIP2, ADGRG5, POP4, ZCCHC9, DYNLT2, EMC3, BRMS1, UNC50, EME2, ACACA, GBF1, RABGGTA, NDUFAF3, PDCD1, G6PC3,
MAN1A2, MED25, DUSP11, ZNF684, ANKRD46, DDHD2, NTHL1, SIRT2, NDUFAB1, NDUFA6, H4C12, SNHG6, MED4, PPM1K, ATXN7L3B, RTL8C, CLEC2D, RBM28, SLC66A1, YTHDC2, KDM2A, LSP1, ZNF680, LEO1, ULBP2,
UBE2J1, CD274, XIST, CLN3, TUT1, SURF4, DCP1A, OCIAD2, LAMP2, ADSL, MCPH1, NOC3L, WDR19, PAPOLG, ATF1, BSCL2, NIPBL, CXCL10, PIH1D1, PAIP2B, CHMP7, PMFBP1, GPATCH3, DXO, HSBP1,
ATP2B4, ERBIN, CELF1, NDRG1, MED22, MAP4K1, GPR18, ZSCAN2, ACOX1, NOB1, ABCA11P, LDLR, SLC25A44, NKAPP1, ELL2, ITGAD, MARK3, ANKFY1, CCAR1, RPL26, LRRCC1, POF1B, DNASE2, HSF2BP, PRIMPOL,
PKD2L2, TMEM129, NDUFA13, BCDIN3D, JPT2, PYCR2, SNAPIN, LRRIQ3, MRPS2, TRMT10C, ATP5MF-PTCD1, FBXO22, GUSB, SLC30A5, B9D2, ATP5PD, MRPL35, POLD3, BECN1, RERE, ZNF668, PURPL, UIMC1, CCNB2, SIKE1,
CSPP1, TRIAP1, CERS5, PLPP6, NOP10, TUBD1, SEC22B, EIF4EBP3, BORCS5, METTL2A, HSD17B7P2, MAVS, IARS1, RBM12, TOMM34, SAE1, DNAJC30, IDS, ZNF493, NDUFC1, SURF2, RTN4IP1, BLVRB, VPS41, GK5,
TACR1, DOK3, LETM1, VPS25, E2F7, THUMPD3, MBTPS2, SLC16A1, ZNF22, GLYR1, ZNF878, ZNF780B, TSHZ1, RBM5, SLFN5, MPC1, RSBN1, OAT, BEX4, ARV1, VTRNA1-2, BORCS8-MEF2B, SDHD, ENO1, ANXA2,
CHAF1B, PSMA3-AS1, AIP, DNAH14, ILK, ITGB3BP, FAM66B, ZZZ3, CCS, ZC3HAV1L, SUMO2, EDF1, STX16, DMTF1, GGA1, SEC24B, EXOSC3, ACADM, RPS9, ZNF425, TFDP1, MZT1, TARDBP, ZNF671, MIR1181,
PIH1D2, TMEM14A, TAF11, MRTO4, ZNF451, ZNF284, CCDC51, THSD1P1, MXI1, HLA-H, ZNF426, RBM41, CHMP2B, SPIN2B, IMMP1L, CWC27, FANCM, LAGE3, TBL2, SUPT5H, RPA2, NSMCE2, MTF1, PSMC3, ZNF709,
THYN1, SLC16A14, NHLRC3, HPS3, SERP1, CBX8, TMEM123, UBE2V2, WDR48, TANK, CYTH4, RIGI, KSR1, AGL, PTPN23, MARK2, KPNA1, ARCN1, CYB5B, TNFRSF1B, EAF1, ORC5, SH3BGRL, RNF114, CUL3,
MFN1, COMMD4, MKRN1, MTIF2, PCNT, SIRT5, GNL3L, MFSD2A, OTUD7B, ATL2, ABHD5, GINS1, PPP1CB, GRPEL2, TCTN3, PHKB, APH1A, EIF3K, APOBEC3B, IPO8, ZNF784, ACAD10, PEX26, NOLC1, GTF3C5,
DNAJC9, RWDD1, PPCDC, SLFN12, XRCC1, LTN1, PPIEL, WDR27, LEF1, SEC61B, LACTB2, ADAM10, GCNT1, NIPA2, CHMP1B, KXD1, DIAPH2, GPR63, SQOR, SKP2, CREG1, YBEY, ZNF280C, BLTP3B, UBE4A,
ERCC3, RPS2, XRCC5, VCL, USP39, MTRR, CSRNP1, APOOL, MMACHC, ASPM, TMEM94, TMSB15B, ARL13B, LRCH4, HMOX2, PUF60, BBX, NDUFB2, APOBEC3C, BNIP3, GPR65, CALCRL, TAF1B, RUNX1, ZSCAN21,
HOXB4, SCARNA2, RRAGB, APOBEC3H, SDCBP, SIVA1, RPL18A, SIDT1, INTS12, ZNF233, KPNA6, RPL38, SEC23B, RARS1, H4C5, NOL10, LRWD1, GNB1L, EFCAB11, EIF1, TRIB1, BLOC1S4, SSR1, STOM, EIF4G1,
COMMD9, RPS15, LAMTOR3, PLIN2, PARP1, H4C2, CRIPT, ZNF155, HIC1, BBS9, TDG, ZNF615, BIVM, MNX1, GABPB1, NIBAN1, RRP1, CDC5L, NDUFB7, SETD4, TCEA1, PDK3, DNAJC8, COASY, ALCAM,
ATP6V1A, DRG2, LUZP1, PDIA3, CTNS, DCUN1D5, NAPB, PIAS2, KBTBD4, CDC42SE2, PDCD2, NKIRAS2, SNRNP27, PIP4K2C, COXFA4, LARS2, PABIR3, RDH11, NAA80, SAMM50, DDB1, NHP2, PSMD11, NAF1, PLAA,
ATF6, RANBP6, SLC37A2, PCMT1, BYSL, ALKBH4, POU2F3, ADH5, RANBP2, ZNF597, DHX37, EVI2A, ZNF766, ZDHHC24, MRPS18A, BCL2L11, PSAP, MRPS27, DGCR2, WASHC2C, ZBTB4, MAN1A1, PVRIG, ZNF501, HLA-DQA1,
MIR2110, TEFM, ANKRD44, CUEDC2, PPDPF, LIG1, SLC52A2, BCAS2, DENND1C, UBE2D4, NPLOC4, CRYZ, VPS37D, ZC3H6, CIAPIN1, GRSF1, RPLP0, COTL1, EXOSC1, PIK3R6, UTP6, STX16-NPEPL1, SLC25A20, GSPT2, ERV3-1,
BRF2, CTSB, GNPDA2, MIR4657, IL17RB, POLE3, ZC3H12A, KIF11, ZSWIM3, CCDC137, PRR13, H3-3A, TNFRSF14, ETNK1, KLF10, CEP85, ZDHHC4, CCDC117, SERINC3, POFUT3, TAB1, IRAG2, KIN, SUCLG1, CALHM1,
CISD2, ATP6V1E1, ARL8B, LAP3, CCDC9, PSMD10, HSD17B10, POGLUT2, ZNF689, MYO6, ARHGAP9, POLR2J2, MCCC2, NKAP, SP3, RBSN, APOL1, ZFP36, RSL1D1, TAF1, ACP6, SCAMP3, MIX23, ATOX1, CDK6,
CHD9, ABHD14A-ACY1, JRKL, DCBLD2, JPT1, POLR2J3, ZNF169, PTGIR, PSPC1, TRNAU1AP, CSRP1, JRK, S100PBP, TMEM214, VPS37B, YBX3, RPL36, AMZ2P1, WDFY2, EIF2S2, PCP4L1, ANXA5, ATAD3B, RAB14, EIF3L,
AFG2A, PFDN4, PIGA, SUOX, HSPA9, PMPCA, TBCE, DAGLB, METAP2, HELB, SSBP2, TSHZ2, CUTC, EFCAB7, CTDSP1, HIBADH, NMT1, CD38, TIMM8B, MIR4470, CDC42, UMPS, ZNF696, GAK, PGAP2,
RPS27, YJU2, VTRNA1-3, FGD2, ZNF225, OSBPL11, ZNF326, SNAR-G1, BORCS8, TMEM62, NRM, KIFBP, ZNF148, PSMA2, GLO1, RBM14-RBM4, DHCR7, ZNF266, TMCO1, ACTR8, AKR1B15, ENO4, RHOB, TCEAL8, RNU6ATAC,
BCL3, FLI1, ALDH4A1, KLHDC3, H1-5, TNFSF13, CD19, PA2G4, LRRC61, FAHD2A, OLMALINC, PSMB10, TOMM20, EIF4A2, IGFLR1, COQ10B, SOX4, ST8SIA4, MCM2, POC1B, PMS2, TMEM126A, GINS2, ATRX, ZBTB5,
GPATCH8, MTCH2, LONP2, KDM1B, ZSCAN9, SAMD8, PSD4, GHDC, NDUFB4, TRIM68, NRBP1, NLRP1, RABGGTB, ZNF20, ARMC10, LENG1, ZNF761, NDUFV1, CKLF, CLIC4, METTL15, TOMM70, MRPS11, SNHG3, MRPS15,
ZNF629, PYROXD2, NARS1, TAX1BP3, SGF29, NOP53, ZNF443, YKT6, FASTK, ABCF3, IFT56, ERRFI1, PRKCSH, KDM5B, DYNLL1, ZNF776, EIF4A1, HLA-E, CES2, IL12RB1, UBALD1, PON2, MBLAC2, ATG9A, CETN3,
PPP1R13L, PPP1R3E, ELMOD3, FABP5P3, G2E3, TTC14, EFNA4, RNF207, BMS1P4, NDUFAF2, NDUFB6, DGUOK, CUL7, FBXO33, HPDL, COA4, COQ4, ZNF92, MED21, MFNG, SGSM3, MRPL46, KRI1, SRP19, COX5A,
CYCS, ZC3H12D, TIMMDC1, ID1, HES1, XPO4, DUS2, SLC1A4, TBC1D19, GMPPA, NFKB1, AVPI1, RPTOR, SDR39U1, PABPC4, SNU13, RFESD, TMEM167B, CD82, TPI1, TMEM67, ABHD2, EBI3, NUFIP1, PABPC1,
OBI1, TAF1A, IER3, RETSAT, TUBB6, CARD16, TUBB2A, SSR2, FAHD1, UBE2A, CWF19L1, IL1RAP, ATP5F1B, STK11, LRRC40, TMEM116, RTN4, RPN2, RND3, ZNF773, POLR2D, CASP2, SLAMF7, TASP1, KPTN,
MLF2, EIF1AX, POLR2B, EPB41L5, NSUN5, RCE1, ENTREP3, STK4, LMCD1, CMC1, AFG2B, KIAA1143, TMEM179B, DLGAP1, EYA3, PPCS, DUSP12, TRMT5, SLC25A11, DCAF11, CKB, DUSP1, NUDT5, CCR1, SLC30A6,
BOLA1, ZSCAN23, SNX1, DGCR6L, NRBF2, SAP18, SLC9D1, CRLF3, RTCA, WDR24, NR4A3, RETREG3, RPS11, FBL, RPS26, IQCH, DPP8, RLF, GEMIN8, ZNF282, FBXL13, BIRC6, KBTBD7, METTL17, CLUHP3,
SLC50A1, RNF10, ZNF222, BRCA1, RGS14, FOXRED1, ZNF417, RAB11FIP1, SAT1, LUC7L, LGALS14, MTPN, COQ9, ABCB6, ATG4A, XPA, DERL1, TRIM59, CD27, NUP50, TRAPPC2, TSTD1, CYB561D1, IPO4, ZNF586,
TNPO1, MARCHF5, SLC2A6, BIN3, PANK1, FUCA1, ERICH1, SNRNP200, ALG10B, SCAND2P, CGAS, ZCCHC8, PLEKHA3, PNRC2, GMPS, ZNF724, ETAA1, ELP1, TRNT1, AKAP17A, LY9, TMEM127, BUB1B, CREB1, C1D,
CHCHD1, CPNE1, PIGL, AP1AR, TLR7, DDX20, TNFRSF10A, IFRD2, ELL3, RRP8, ZNF410, PPP1R8, IER5L, SMCR8, HNRNPUL1, KIAA1586, COG8, TMF1, CDKN1A, IL17RA, CHCHD10, SPAG8, NUP98, SLC25A12, HARS1,
MRPS31, FASTKD1, PEX6, RINL, ABCD1, SLC35F5, SPRYD4, FAM86HP, RIF1, KLHL7, FKBP2, LCMT2, DTD1, CCDC43, ZFP41, CHMP5, SNAI1, ZNF275, ABHD6, SSBP1, SENP5, ZNF767P, TLNRD1, STK16, YIPF5,
MRPL39, VPS18, RNF43, LBH, PLPBP, AREL1, ADM, ABTB2, ZNF593, JAK2, WDR83OS, ABI1, LXN, ZBTB1, NID1, H4C3, FSCN1, SNX32, ZNF418, AGK, NDUFA5, RNF7, CEP41, MIR611, TAF13,
FPGT, TRUB2, RAD52, SPA17, CRTC1, GORASP2, ZNF826P, ZNF91, ZFP3, GGA2, STYX, SERTAD1, UBAP1, RAB8A, SPIN3, SARNP, SELENOK, SCLY, KATNA1, ZMYM1, KDM5C, TTF1, MANEA, NUDC, SIRT4,
BPNT1, UQCRC1, MRPL45, ATP2A3, ARMCX6, MRPL2, MRPS5, ZNF600, MFAP1, TM7SF2, LYAR, NDUFAF1, RPL30, COL19A1, ACTR5, KANSL2, DDOST, ANKRD34A, CYB5R4, GLRX3, PLEKHM3, ZBTB17, IDE, ZBTB48, CNNM2,
MKNK1, VMA12, SLC25A37, USP8, LMNA, NOD1, HEATR5B, CSRNP2, HINT1, CCP110, STMN1, CCL3, AZIN2, BBS7, METTL18, ZNF273, ZNF3, PYGO2, DTL, H1-2, ZNF836, PET117, BAIAP2, HVCN1, TBC1D14,
OSGIN1, SERPINB8, NAGPA, MSMO1, AP2B1, DDX39A, ADNP2, UBE2D1, CCL22, FRS2, ACAT1, SLC37A4, DCP1B, AFMID, PRKAG1, BZW1, ZMAT2, LARS1, SKIL, ZCCHC4, TMEM120A, ZNF562, HUWE1, JPX, RNF185,
SUGT1, ZNF557, PLAC8, ZNF844, MAGOH, FAM167A, BTK, NT5C, RUBCNL, PDLIM2, ACTG1, HEXA, MRPL20, CNOT4, SDAD1, POLH, CSNK1G3, RBM22, GTPBP10, RHOF, MBIP, KLHL6, TUBGCP5
